# IL10RB-DT

Organism: Homo sapiens
Source: Enrichr library lncHUB lncRNA Co-Expression
Set type: genes whose expression correlates most with the named gene across public RNA-seq samples
Resource: https://amp.pharm.mssm.edu/lnchub/

Genes (100):
- ACAP1 (ArfGAP with coiled-coil, ankyrin repeat and PH domains 1)
- AIF1 (allograft inflammatory factor 1)
- APBB1IP (amyloid beta precursor protein binding family B member 1 interacting protein)
- ARHGAP25 (Rho GTPase activating protein 25)
- ARHGAP30 (Rho GTPase activating protein 30)
- ARHGAP9 (Rho GTPase activating protein 9)
- ARHGDIB (Rho GDP dissociation inhibitor beta)
- ARHGEF1 (Rho guanine nucleotide exchange factor 1)
- ARRB2 (arrestin beta 2)
- C1orf162 (chromosome 1 open reading frame 162)
- CASP4 (caspase 4)
- CD300A (CD300a molecule)
- CD300LF (CD300 molecule like family member f)
- CD4 (CD4 molecule)
- CD53 (CD53 molecule)
- CD86 (CD86 molecule)
- CFLAR (CASP8 and FADD like apoptosis regulator)
- CMTM3 (CKLF like MARVEL transmembrane domain containing 3)
- CSF2RA (colony stimulating factor 2 receptor subunit alpha)
- CTSS (cathepsin S)
- CYBC1 (cytochrome b-245 chaperone 1)
- CYTH4 (cytohesin 4)
- DOCK2 (dedicator of cytokinesis 2)
- DOK2 (docking protein 2)
- DPEP2 (dipeptidase 2)
- FCGR2A (Fc gamma receptor IIa)
- FERMT3 (FERM domain containing kindlin 3)
- FMNL1 (formin like 1)
- FYB1 (FYN binding protein 1)
- GIMAP2 (GTPase, IMAP family member 2)
- GMFG (glia maturation factor gamma)
- GPR132 (G protein-coupled receptor 132)
- GPR65 (G protein-coupled receptor 65)
- GPSM3 (G protein signaling modulator 3)
- HCLS1 (hematopoietic cell-specific Lyn substrate 1)
- HCST (hematopoietic cell signal transducer)
- HLA-DMA (major histocompatibility complex, class II, DM alpha)
- HLA-DPB1 (major histocompatibility complex, class II, DP beta 1)
- HLA-DQB1 (major histocompatibility complex, class II, DQ beta 1)
- HLA-DRB1 (major histocompatibility complex, class II, DR beta 1)
- ICAM1 (intercellular adhesion molecule 1)
- IFNAR2 (interferon alpha and beta receptor subunit 2)
- IFNGR2 (interferon gamma receptor 2)
- IGFLR1 (IGF like family receptor 1)
- IGSF6 (immunoglobulin superfamily member 6)
- IKZF1 (IKAROS family zinc finger 1)
- IL10RA (interleukin 10 receptor subunit alpha)
- IL10RB (interleukin 10 receptor subunit beta)
- IL12RB1 (interleukin 12 receptor subunit beta 1)
- ITGAL (integrin subunit alpha L)
- ITGAX (integrin subunit alpha X)
- ITGB2 (integrin subunit beta 2)
- JAK3 (Janus kinase 3)
- LAIR1 (leukocyte associated immunoglobulin like receptor 1)
- LAPTM5 (lysosomal protein transmembrane 5)
- LCP2 (lymphocyte cytosolic protein 2)
- LILRB1 (leukocyte immunoglobulin like receptor B1)
- LILRB3 (leukocyte immunoglobulin like receptor B3)
- LPXN (leupaxin)
- LST1 (leukocyte specific transcript 1)
- MAN2B1 (mannosidase alpha class 2B member 1)
- MFNG (MFNG O-fucosylpeptide 3-beta-N-acetylglucosaminyltransferase)
- MILR1 (mast cell immunoglobulin like receptor 1)
- MS4A6A (membrane spanning 4-domains A6A)
- MYO1G (myosin IG)
- NCF4 (neutrophil cytosolic factor 4)
- NCKAP1L (NCK associated protein 1 like)
- NECAP2 (NECAP endocytosis associated 2)
- NFKBIE (NFKB inhibitor epsilon)
- PIK3R5 (phosphoinositide-3-kinase regulatory subunit 5)
- PILRA (paired immunoglobin like type 2 receptor alpha)
- PLEK (pleckstrin)
- PPP1R18 (protein phosphatase 1 regulatory subunit 18)
- PSTPIP1 (proline-serine-threonine phosphatase interacting protein 1)
- PTAFR (platelet activating factor receptor)
- PTPN6 (protein tyrosine phosphatase non-receptor type 6)
- PTPRC (protein tyrosine phosphatase receptor type C)
- RAC2 (Rac family small GTPase 2)
- RASAL3 (RAS protein activator like 3)
- RASSF5 (Ras association domain family member 5)
- RNF149 (ring finger protein 149)
- RNF166 (ring finger protein 166)
- SAMSN1 (SAM domain, SH3 domain and nuclear localization signals 1)
- SASH3 (SAM and SH3 domain containing 3)
- SELPLG (selectin P ligand)
- SIPA1 (signal-induced proliferation-associated 1)
- SLA (Src like adaptor)
- SNX20 (sorting nexin 20)
- SPI1 (Spi-1 proto-oncogene)
- STING1 (stimulator of interferon response cGAMP interactor 1)
- STX4 (syntaxin 4)
- THEMIS2 (thymocyte selection associated family member 2)
- TIPE2 (TNF alpha induced protein 8 like 2)
- TLR2 (toll like receptor 2)
- TNFRSF1B (TNF receptor superfamily member 1B)
- TRAF3IP3 (TRAF3 interacting protein 3)
- TYROBP (transmembrane immune signaling adaptor TYROBP)
- VAV1 (vav guanine nucleotide exchange factor 1)
- WAS (WASP actin nucleation promoting factor)
- WIPF1 (WAS/WASL interacting protein family member 1)
